Organism: Mus musculus
Source: Gene Ontology annotations
Aspect: biological process
Evidence codes: IDA direct assay; IEA electronic annotation; IMP mutant phenotype; ISO sequence orthology

Genes annotated directly (8):
- Dnmt3a (DNA methyltransferase 3A): acts upstream of or within, IMP (part of oocyte development) PMID:11934864 | involved in, IDA PMID:21047779
- Dnmt3b (DNA methyltransferase 3B): acts upstream of or within, IMP (part of oocyte development) PMID:11934864
- Dnmt3l (DNA methyltransferase 3-like): acts upstream of or within, IMP (part of oocyte development) PMID:11934864
- Gsk3a (glycogen synthase kinase 3 alpha): acts upstream of positive effect, IMP PMID:21047779 | involved in, IEA
- Gsk3b (glycogen synthase kinase 3 beta): acts upstream of positive effect, IMP PMID:21047779 | involved in, IEA
- Mycn (Mycn proto-oncogene, bHLH transcription factor): acts upstream of positive effect, IMP PMID:21047779
- Pik3ca (phosphatidylinositol-4,5-bisphosphate 3-kinase catalytic subunit alpha): acts upstream of negative effect, IDA PMID:21047779
- Zfp57 (zinc finger protein 57): acts upstream of or within, IMP PMID:33500348 | involved in, IMP PMID:18854139; ISO

GO term: autosome genomic imprinting
The establishment of epigenetic modifications (imprints) in autosomal (non-sexual) chromosomes during gametogenesis, and propagation of these imprints during the organism's life. Genomic imprinting leads to an asymmetry between the maternal and paternal alleles and differential expression of the corresponding alleles. This can happen through heterochromatin formation or differential chromatin loop formation.
Identifier: GO:0141068
Synonyms: autosomal genomic imprinting; genomic imprinting of autosomal genes
Parent terms: is a genomic imprinting
